# Chromosome Breakage

Organism: Homo sapiens
Source: Harmonizome dataset CTD Gene-Disease Associations
Set type: disease
Association: gene-disease associations by manual literature curation
Measurement: association by literature curation

A type of chromosomal aberration characterized by an increased susceptibility to chromosomal breakage induced by treatment of cultured lymphocytes with agents such as chemical mutagens, irradiation, and alkylating agents. (Human Phenotype Ontology, HP_0003220)

Genes (187):
BRCA1, H2AX, BTG2, TP53, PSRC1, MDM2, MAPK1, PHLDA3, BORA, PARP1, NFKB1, MYC, BCL2L1, CDKN1A, UGT1A3, UGT1A8, GDF15, MAPK3, CASP3, RRM2B, RUNX2, LDHA, TRADD, BAX, POLA1,
TNF, TXNRD1, DNMT1, UGT1A1, AKT1, CASP9, CHEK1, PTGS2, SOD1, FOS, SESN1, COL1A2, GADD45A, CDKN1B, RELA, CKS2, CCNB1, PCNA, CKB, CDC6, RRAS, CCNE2, CCND1, SOD2, TNFSF10,
MKNK2, DDB2, PPM1D, CCNA2, UGT1A7, BLM, TP53INP1, BCL2, EPHX1, CYP1B1, CCNG1, GADD45B, RRM2, SRXN1, AFP, ATR, TFPI, ABCB1, TFF1, CASP7, IL6, NFE2L2, UBL3, NRIP1, TNFRSF10B,
CASP8, PRC1, TICAM1, COL1A1, VCAM1, MSH6, NQO1, KDM5A, HMOX1, RRM1, RB1, TYMS, STC2, ESR2, CBS, FAS, PRODH2, LDHB, SESN2, CDKN2A, CYP1A1, PMP22, JUN, BRCA2, PTEN,
TOP2A, UGT2B7, DDIT3, UNG, PLK2, UGT1A10, XIAP, EGFR, TUBB4B, MPZL1, UBE2C, LMNA, TENT5A, CDKN1C, CCNE1, SLC16A1, TK1, TIPIN, ANGPTL2, AEN, BSCL2, IGFBP5, SPARC, H4C3, LGALS3,
COL2A1, VAT1, IMPA2, FANCG, RGS2, GSTP1, RAD51, NET1, MET, BBC3, ABCC1, CDK1, GCNT2, TGFA, DCT, HPRT1, CHAF1B, CTNNA1, UGT1A9, ERCC5, COL3A1, PCSK5, CHEK2, ANG, MYLIP,
PNRC1, SMC2, CAT, H1-0, PA2G4, PLSCR1, BTG3, P4HA1, PPARG, E2F1, TMEM156, TRIB3, NFKBIA, TGFB1, KRAS, TMEM126A, SPAG5, MGMT, FBXO5, ANLN, CD63, ROCK1, UGT1A6, SMOX, MALAT1,
CD44, IGF1R, S100P, DDIT4, TEK, ZMAT3, SQSTM1, CYCS, RFC3, CXCL12, APP, ALDH3A2

Link: http://ctdbase.org/detail.go?type=disease&acc=MESH:D019457
